Organism: Arabidopsis thaliana
Source: Gene Ontology annotations
Aspect: biological process
Evidence codes: IBA biological aspect of ancestor; IDA direct assay; IEA electronic annotation; IGI genetic interaction

Genes annotated directly (4):
- AT4G31040 (CemA-like proton extrusion protein-like protein): involved in, IDA PMID:40650908
- NRAMP1 (natural resistance-associated macrophage protein 1): acts upstream of or within, IGI with SGD:S000004662, SGD:S000004938 PMID:10769179 | involved in, IBA
- YSL6 (YELLOW STRIPE like 6): acts upstream of or within, IGI with YSL4 PMID:23512854 | involved in, IBA
- YSL4 (YELLOW STRIPE like 4): acts upstream of or within, IGI with YSL6 PMID:23512854 | involved in, IBA

Genes annotated directly: involved in, IBA (6):
NRAMP6, NRAMP4, NRAMP2, NRAMP5, EIN2, NRAMP3

Genes annotated directly: involved in, IEA (18):
- IRT2 (iron regulated transporter 2)
- FRD3 (MATE efflux family protein)
- AT3G25190 (Vacuolar iron transporter (VIT) family protein)
- IREG3 (iron-regulated protein 3)
- MEB1 (vacuolar iron transporter (VIT) family protein)
- IRT3 (iron regulated transporter 3)
- AT1G21140 (Vacuolar iron transporter (VIT) family protein)
- AT4G27870 (Vacuolar iron transporter (VIT) family protein)
- AT4G27850 (Glycine-rich protein family)
- IRT1 (iron-regulated transporter 1)
- VIT1 (vacuolar iron transporter 1)
- TIC21 (translocon at inner membrane of chloroplasts 21)
- AT3G43630 (Vacuolar iron transporter (VIT) family protein)
- MEB2 (Vacuolar iron transporter (VIT) family protein)
- AT3G43660 (Vacuolar iron transporter (VIT) family protein)
- IREG2 (iron regulated 2)
- AT1G76800 (Vacuolar iron transporter (VIT) family protein)
- IREG1 (iron regulated 1)

Further genes annotated to more specific terms (6):
- ABCI1 (non-intrinsic ABC protein 10)
- AT1G74770 (zinc ion binding protein)
- AT2G30160 (Mitochondrial substrate carrier family protein)
- AT1G18910 (zinc ion binding protein)
- AT1G07025 (Mitochondrial substrate carrier family protein)
- AT1G07030 (Mitochondrial substrate carrier family protein)

GO term: iron ion transmembrane transport
A process in which an iron ion is transported from one side of a membrane to the other by means of some agent such as a transporter or pore.
Identifier: GO:0034755
Synonyms: iron ion membrane transport; transmembrane iron transport
Parent terms: is a iron ion transport; is a monoatomic cation transmembrane transport
Child terms with annotated genes: heme transmembrane transport (1); iron import into the mitochondrion (3); iron ion import across plasma membrane (2)
